# Cryptogenic Infantile Spasms

Organism: Homo sapiens
Source: Harmonizome dataset DisGeNET Gene-Disease Associations
Set type: disease
Association: gene-disease associations curated from genetic association studies
Measurement: genetic association by data aggregation from genome-wide association and other genetic association studies

Genes (8):
- POMC (proopiomelanocortin)
- TSC2 (TSC complex subunit 2)
- UPB1 (beta-ureidopropionase 1)
- CRH (corticotropin releasing hormone)
- TSC1 (TSC complex subunit 1)
- HSD17B4 (hydroxysteroid 17-beta dehydrogenase 4)
- ARX (aristaless related homeobox)
- CDKL5 (cyclin dependent kinase like 5)

Link: https://www.disgenet.org/browser/0/1/0/C0393698
